Organism: Homo sapiens
Source: Human Protein Atlas

Genes (35):
- FKBP10 (FKBP prolyl isomerase 10)
- FKBP11 (FKBP prolyl isomerase 11)
- FKBP14 (FKBP prolyl isomerase 14)
- FKBP1A (FKBP prolyl isomerase 1A)
- FKBP1B (FKBP prolyl isomerase 1B)
- FKBP2 (FKBP prolyl isomerase 2)
- FKBP3 (FKBP prolyl isomerase 3)
- FKBP4 (FKBP prolyl isomerase 4)
- FKBP5 (FKBP prolyl isomerase 5)
- FKBP7 (FKBP prolyl isomerase 7)
- FKBP8 (FKBP prolyl isomerase 8)
- FKBP9 (FKBP prolyl isomerase 9)
- NKTR (natural killer cell triggering receptor)
- PIN1 (peptidylprolyl cis/trans isomerase, NIMA-interacting 1)
- PIN4 (peptidylprolyl cis/trans isomerase, NIMA-interacting 4)
- PPIA (peptidylprolyl isomerase A)
- PPIAL4A (peptidylprolyl isomerase A like 4A)
- PPIAL4C (peptidylprolyl isomerase A like 4C)
- PPIAL4D (peptidylprolyl isomerase A like 4D)
- PPIAL4E (peptidylprolyl isomerase A like 4E)
- PPIAL4F (peptidylprolyl isomerase A like 4F)
- PPIAL4G (peptidylprolyl isomerase A like 4G)
- PPIAL4H (peptidylprolyl isomerase A like 4H)
- PPIB (peptidylprolyl isomerase B)
- PPIC (peptidylprolyl isomerase C)
- PPID (peptidylprolyl isomerase D)
- PPIE (peptidylprolyl isomerase E)
- PPIF (peptidylprolyl isomerase F)
- PPIG (peptidylprolyl isomerase G)
- PPIH (peptidylprolyl isomerase H)
- PPIL1 (peptidylprolyl isomerase like 1)
- PPIL3 (peptidylprolyl isomerase like 3)
- PPIL4 (peptidylprolyl isomerase like 4)
- PPWD1 (peptidylprolyl isomerase domain and WD repeat containing 1)
- PTPA (protein phosphatase 2 phosphatase activator)

Gene class: Rotamase
